absent estrus
Mus musculus (genes given as human orthologs), Harmonizome dataset MPO Gene-Phenotype Associations

absence or failure of the estrous phase of the estrous cycle in female animals (Mammalian Phenotype Ontology, MP_0009021)

Link: http://www.informatics.jax.org/searches/Phat.cgi?id=MP:0009021
Set type: phenotype
Association: gene-phenotype associations from phenotyping studies of knockout mice
Measurement: association by various assays depending on phenotype

Genes (7):
LEPR PTPRS TIMP1 LHCGR NR2F2 FOXA2 ATM
